Organism: Rattus norvegicus
Source: Rat Genome Database disease ontology annotations
Evidence codes: ISO sequence orthology

Genes annotated directly (1):
- Gabrb3 (gamma-aminobutyric acid type A receptor subunit beta 3): ISO from ClinVar PMID:11198279

Disease: Childhood Absence Epilepsy 1
Identifier: DOID:9009060
Synonyms: ECA1
Parent terms: is a childhood absence epilepsy
